Ziprasidone
Homo sapiens, DSigDB

Evidence: approved drug, PubChem bioassay activity

Targets (23):
- ADRA1A (adrenoceptor alpha 1A): IC50 0.011 uM
- ADRA1B (adrenoceptor alpha 1B): IC50 0.011 uM
- ADRA1D (adrenoceptor alpha 1D): IC50 0.011 uM
- AHR (aryl hydrocarbon receptor): Potency 14.9601 uM; AhR Potency (uM) 24.6377 uM
- AR (androgen receptor): Potency 23.9145 uM; Potency 26.6032 uM; Potency 29.8493 uM
- CHRM1 (cholinergic receptor muscarinic 1): Ki 5.1 uM
- DRD1 (dopamine receptor D1): Ki 0.13 uM
- DRD2 (dopamine receptor D2): Ki 0.0031 uM; IC50 0.005 uM; Ki 0.005 uM
- DRD3 (dopamine receptor D3): Ki 0.0072 uM
- DRD4 (dopamine receptor D4): Ki 0.032 uM
- HRH1 (histamine receptor H1): Ki 0.047 uM
- HTR1A (5-hydroxytryptamine receptor 1A): Ki 0.0025 uM; Ki 0.004 uM
- HTR1B (5-hydroxytryptamine receptor 1B)
- HTR1D (5-hydroxytryptamine receptor 1D)
- HTR1E (5-hydroxytryptamine receptor 1E)
- HTR2A (5-hydroxytryptamine receptor 2A): Ki 8e-05 uM; Ki 0.00025 uM; Ki 0.00039 uM; IC50 0.00042 uM
- HTR2C (5-hydroxytryptamine receptor 2C): Ki 0.00072 uM; Ki 0.0013 uM; Ki 0.013 uM
- HTR6 (5-hydroxytryptamine receptor 6): Ki 0.061 uM; Ki 0.076 uM
- HTR7 (5-hydroxytryptamine receptor 7): Ki 0.006 uM
- KCNH2 (potassium voltage-gated channel subfamily H member 2): IC50 0.12023 uM; IC50 0.125 uM; IC50 0.12589 uM; IC50 0.15136 uM
- NR3C1 (nuclear receptor subfamily 3 group C member 1): Potency 21.3138 uM; Ratio Potency (uM) 21.6366 uM
- SLC6A4 (solute carrier family 6 member 4): Ki 0.053 uM
- TDP1 (tyrosyl-DNA phosphodiesterase 1): Potency 23.715 uM
